Relations of Homo sapiens WDFY2 in curated interaction databases, through Pathway Commons

WDFY2 interacts with ARL6IP1 (IntAct/BioGRID) [PMID 32296183]; C2CD5 (IntAct/BioGRID) [PMID 26186194, 28514442, 33961781]; CCDC51 (IntAct/BioGRID) [PMID 26186194, 28514442, 33961781]; CHERP (IntAct/BioGRID) [PMID 26186194, 28514442, 33961781]; DAP3 (IntAct/BioGRID) [PMID 26186194, 28514442, 33961781]; DNTTIP1 (IntAct/BioGRID) [PMID 26186194, 28514442, 33961781]; DSN1 (IntAct/BioGRID) [PMID 28514442, 33961781]; EFNB1 (IntAct/BioGRID) [PMID 26186194, 28514442, 33961781]; ERCC6L (IntAct/BioGRID) [PMID 26186194, 28514442, 33961781]; FIBP (IntAct/BioGRID) [PMID 26186194, 28514442, 33961781]; GDI2 (BioGRID) [PMID 26344197]; GPD2 (IntAct/BioGRID) [PMID 26186194, 28514442, 33961781]; HNF1A (BIND) [PMID 14988562]; HNF4A (BIND) [PMID 14988562]; MESD (IntAct/BioGRID) [PMID 26186194, 28514442, 33961781]; MIEF1 (IntAct/BioGRID) [PMID 26186194, 28514442, 33961781]; MTDH (BioGRID) [PMID 22199357]; NFXL1 (BioGRID) [PMID 26186194]; NUDC (IntAct/BioGRID) [PMID 25036637, 33961781]; NUP54 (IntAct/BioGRID) [PMID 26186194, 28514442, 33961781]; NUP58 (IntAct/BioGRID) [PMID 26186194, 28514442, 33961781]; PALLD (IntAct/BioGRID) [PMID 26186194, 28514442, 33961781]; PNOC (BioGRID) [PMID 33961781]; RBM17 (IntAct/BioGRID) [PMID 26186194, 28514442]; RBM26 (BioGRID) [PMID 26186194].
WDFY2 interacts with RPRM (IntAct/BioGRID) [PMID 32296183]; RUFY1 (IntAct/BioGRID) [PMID 26186194, 28514442, 33961781]; SLC7A3 (IntAct/BioGRID) [PMID 26186194, 28514442, 33961781]; SYP (IntAct/BioGRID) [PMID 32296183]; U2SURP (IntAct/BioGRID) [PMID 26186194, 28514442, 33961781]; UTP6 (IntAct/BioGRID) [PMID 26186194, 28514442, 33961781]; VAMP3 (IntAct/BioGRID) [PMID 26186194, 28514442, 33961781]; YIF1A (IntAct/BioGRID) [PMID 32296183]; ZBED1 (IntAct/BioGRID) [PMID 26186194, 28514442, 33961781].
WDFY2 is in a complex with AKT1 (CORUM) [PMID 18388859]; FOXO1 (CORUM) [PMID 18388859]; PRKCZ (CORUM) [PMID 17313651]; VAMP2 (CORUM) [PMID 17313651].